# Corneal Pachymetry

Organism: Homo sapiens
Source: Enrichr library PhenGenI Association 2021
Set type: genes mapped to variants associated with a trait
Resource: https://www.ncbi.nlm.nih.gov/gap/phegeni

Genes (30):
- ADAMTS7P4 (ADAMTS7 pseudogene 4)
- ADGRG6 (adhesion G protein-coupled receptor G6)
- AKAP13 (A-kinase anchoring protein 13)
- ATXN2 (ataxin 2)
- BANP (BTG3 associated nuclear protein)
- COL5A1 (collagen type V alpha 1 chain)
- CPSF2 (cleavage and polyadenylation specific factor 2)
- FOXO1 (forkhead box O1)
- FTH1P7 (ferritin heavy chain 1 pseudogene 7)
- HERC1 (HECT and RLD domain containing E3 ubiquitin protein ligase family member 1)
- IFT54 (intraflagellar transport 54)
- LINC00540 (long independently transcribed non-coding RNA 540)
- LOC100506532 (uncharacterized LOC100506532)
- LOC102724497 (uncharacterized LOC102724497)
- LRRK1 (leucine rich repeat kinase 1)
- MFSD11 (major facilitator superfamily domain containing 11)
- MIR4669 (microRNA 4669)
- MIR636 (microRNA 636)
- MIR9-2HG (MIR9-2 host gene)
- RASIP1 (Ras interacting protein 1)
- RN7SKP2 (RN7SK pseudogene 2)
- RPL17P29 (ribosomal protein L17 pseudogene 29)
- RPL19P13 (ribosomal protein L19 pseudogene 13)
- RPS3AP22 (RPS3A pseudogene 22)
- SEMA3A (semaphorin 3A)
- SLC24A4 (solute carrier family 24 member 4)
- SRSF2 (serine and arginine rich splicing factor 2)
- VTA1 (vesicle trafficking 1)
- WNT7B (Wnt family member 7B)
- ZNF469 (zinc finger protein 469)
